Organism: Drosophila melanogaster
Source: Gene Ontology annotations
Aspect: biological process
Evidence codes: ISS sequence or structural similarity

Genes annotated directly: involved in, ISS (5):
- CG12171 (uncharacterized protein)
- CG31546 (uncharacterized protein)
- CG3699 (uncharacterized protein)
- CG31549 (uncharacterized protein)
- CG31548 (uncharacterized protein)

GO term: L-fucose catabolic process
The chemical reactions and pathways resulting in the breakdown of L-fucose (6-deoxy-Lgalactose).
Identifier: GO:0042355
Synonyms: L-fucose breakdown; L-fucose catabolism; L-fucose degradation
Parent terms: is a hexose catabolic process; is a L-fucose metabolic process
